Organism: Homo sapiens
Source: MSigDB 2026.2.Hs, GO biological process

Members (229):
SLC2A10 MIR106A BMPR1A EP300 CITED2 SPRED2 GDF10 MIR26A1 MIR204 SAP30 SMAD7 APPL2 MIR17 MIR93 FURIN FERMT2 ACVR1 LEMD3 MIR98 PEG10 LRG1 MIR183 FBN2 FAM89B HTRA3
FBN1 HPGD MYOCD MIR199A1 BAMBI ZYX ID1 ITGA3 ZNF703 VEPH1 FLCN FMOD BRMS1 ING2 TGFBR1 SMAD6 MIR490 LTBP2 PIN1 DAB2 SMAD4 MIR361 FSHB HIPK2 SRC
PSG9 FERMT1 MIR376C USP9Y SMAD9 SMURF1 SPRY1 GCNT2 NKX2-1 CDKN2B MIR181A2 LATS2 ADAM17 USP15 MIR145 HSPA1A MIR212 JUN ING1 HDAC1 MIR30B CEP128 GDF9 STRAP SKI
GOT1 FOS FOXH1 SIRT1 SMAD3 ZFYVE9 ZNF451 NRROS TGFBRAP1 PRDM16 SAP130 SOX11 SNX25 MIRLET7G RBBP4 THBS1 FNTA TET1 NLK PXN CITED1 MIR30A WFIKKN1 CDH3 ACVRL1
PMEPA1 HTRA4 LDLRAD4 SMAD2 PTPRK SMURF2 CDKN1C MSTN MIR29B1 EMILIN1 MAP3K7 TGFBR2 SKIL GDF5 SKOR2 RGCC BMP2 STUB1 HDAC2 TGFBR3 BCL9L CLDN5 TWSG1 MIR372 PTK2
MIR15B FOLR1 STAT3 MIR101-1 PPARA CREBBP VASN LRRC32 MIRLET7B SMAD1 DKK3 SPRY2 DAND5 MIR520C SPRED1 SIN3A TSC22D1 MIR20A MIRLET7A1 STK11 ZBTB7A ADISSP LATS1 CILP FKBP1A
ADAMTSL2 TGFBR3L MTMR4 ITGB5 MIR142 WFIKKN2 ZMIZ1 MIR19B1 GDF11 TGFB2 BRMS1L MIRLET7F1 MIR9-1 ADAM9 MIR323A SNW1 SPI1 CIDEA COL3A1 MIR497 MIR18A MIR373 ENG MIR21 MEN1
PPARG MIR424 LTBP3 SNX6 SPRED3 HSP90AB1 MIR27B NREP APPL1 XBP1 ARID4A CCN3 MIR342 SUDS3 USP9X PARP1 RNF111 MIR19A OGT ASPN SAP30L MIR140 PDPK1 LTBP4 SMAD5
INTS9 CREB1 IL17F SINHCAF ZEB2 SDCBP COL1A2 ARID4B RBBP7 LEFTY1 IL17RD CD109 TGFB3 TGFB1I1 PBLD EID2 TGFB1 TRIM33 GDF15 PALS1 GLG1 CDH5 GIPC1 OVOL2 MIR302B
PPM1A ARRB2 DUSP22 MIR498

Set: GOBP_TRANSFORMING_GROWTH_FACTOR_BETA_RECEPTOR_SIGNALING_PATHWAY
transforming growth factor beta receptor signaling pathway
Exact source: GO:0007179
